brain cancer
Saccharomyces cerevisiae S288C, Alliance of Genome Resources disease annotations

A central nervous system cancer that is characterized by the growth of abnormal cells in the tissues of the brain.

Identifier: DOID:1319
Synonyms: brain cancers; brain neoplasm, adult; cancer of brain; malignant brain tumour; malignant primary brain neoplasm; malignant primary brain tumor
Parent terms: is a central nervous system cancer; is a Brain Neoplasms
Child terms with annotated genes: brain glioma (12); supratentorial cancer (47); atypical teratoid rhabdoid tumor (2); high grade glioma (77); germinoma (7); infratentorial cancer (6)
Evidence codes: IEA electronic annotation

Associated genes (10):
- EST2 (telomerase reverse transcriptase): implicated via orthology, IEA based on TERT (Hsa)
- IPL1 (aurora kinase): implicated via orthology, IEA based on aurA (Dme)
- PEP8 (retromer subunit PEP8): implicated via orthology, IEA based on Vps26 (Dme)
- PHO85 (cyclin-dependent serine/threonine-protein kinase PHO85): implicated via orthology, IEA based on CDK5 (Hsa)
- RAS1 (Ras family GTPase RAS1): implicated via orthology, IEA based on Ras85D (Dme)
- RAS2 (Ras family GTPase RAS2): implicated via orthology, IEA based on Ras85D (Dme)
- SRO7 (Rab GTPase-binding protein SRO7): implicated via orthology, IEA based on l(2)gl (Dme)
- SRO77 (putative Rab GTPase-binding protein SRO77): implicated via orthology, IEA based on l(2)gl (Dme)
- TOP2 (DNA topoisomerase 2): marker via orthology, IEA based on TOP2A (Hsa)
- VPS35 (retromer subunit VPS35): implicated via orthology, IEA based on Vps35 (Dme)

Further genes annotated to more specific terms (84):
- ABF2 (DNA-binding protein ABF2)
- ARP3 (actin-related protein 3)
- ATG7 (Atg7p)
- ATG8 (ubiquitin-like protein ATG8)
- CAC2 (Cac2p)
- CAK1 (cyclin-dependent protein kinase-activating kinase CAK1)
- CTS2 (putative chitinase)
- DED1 (DEAD-box ATP-dependent RNA helicase DED1)
- DNL4 (DNA ligase (ATP) DNL4)
- DUN1 (serine/threonine protein kinase DUN1)
- EFT1 (elongation factor 2)
- EFT2 (elongation factor 2)
- FKH1 (forkhead family transcription factor FKH1)
- FMS1 (polyamine oxidase)
- FUS3 (mitogen-activated serine/threonine-protein kinase FUS3)
- GIS1 (histone demethylase GIS1)
- GTT2 (glutathione transferase GTT2)
- HEM3 (hydroxymethylbilane synthase)
- HHT1 (histone H3)
- HHT2 (histone H3)
- HNT2 (bis(5'-adenosyl)-triphosphatase)
- HOS2 (histone deacetylase HOS2)
- HSL7 (protein arginine N-methyltransferase)
- HST2 (histone deacetylase HST2)
- IDP1 (isocitrate dehydrogenase (NADP(+)) IDP1)
- IDP2 (isocitrate dehydrogenase (NADP(+)) IDP2)
- IDP3 (isocitrate dehydrogenase (NADP(+)) IDP3)
- IKI3 (Elongator subunit IKI3)
- IRA1 (GTPase-activating protein IRA1)
- IRA2 (Ras GTPase activating protein IRA2)
- IRC5 (putative ATPase)
- JHD2 (histone demethylase)
- KAR2 (Hsp70 family ATPase KAR2)
- KSS1 (mitogen-activated serine/threonine-protein kinase KSS1)
- LCB4 (sphinganine kinase LCB4)
- LCB5 (sphinganine kinase LCB5)
- MGT1 (methylated-DNA--protein-cysteine methyltransferase)
- MHT1 (S-adenosylmethionine-homocysteine S-methyltransferase MHT1)
- MRE11 (MRX complex nuclease subunit)
- MUP1 (Mup1p)
- MUP3 (Mup3p)
- NPP1 (nucleotide diphosphatase/phosphodiesterase NPP1)
- NPP2 (nucleotide diphosphatase/phosphodiesterase NPP2)
- PBS2 (mitogen-activated protein kinase kinase PBS2)
- PHO8 (alkaline phosphatase PHO8)
- PKC1 (protein kinase C)
- PNS1 (Pns1p)
- POL2 (DNA polymerase epsilon catalytic subunit)
- POL30 (proliferating cell nuclear antigen)
- QNS1 (glutamine-dependent NAD(+) synthetase)
- RAD10 (DNA repair protein RAD10)
- RAD2 (ssDNA endodeoxyribonuclease RAD2)
- RAD3 (TFIIH/NER complex ATP-dependent 5'-3' DNA helicase subunit RAD3)
- RAD57 (putative DNA-dependent ATPase RAD57)
- RCK2 (serine/threonine protein kinase RCK2)
- RPH1 (Rph1p)
- RPL33A (60S ribosomal protein eL33 RPL33A)
- RPL33B (60S ribosomal protein eL33 RPL33B)
- RPL5 (60S ribosomal protein uL18 RPL5)
- RUB1 (NEDD8 family protein RUB1)
- SBA1 (Hsp90 cochaperone SBA1)
- SCH9 (serine/threonine protein kinase SCH9)
- SDH1 (succinate dehydrogenase flavoprotein subunit SDH1)
- SFH1 (Sfh1p)
- SME1 (mRNA splicing protein SME1)
- SNF5 (Snf5p)
- STE6 (ATP-binding cassette a-factor transporter STE6)
- STE7 (mitogen-activated protein kinase kinase STE7)
- TDH1 (glyceraldehyde-3-phosphate dehydrogenase (phosphorylating) TDH1)
- TDH2 (glyceraldehyde-3-phosphate dehydrogenase (phosphorylating) TDH2)
- TDH3 (glyceraldehyde-3-phosphate dehydrogenase (phosphorylating) TDH3)
- TEP1 (putative phosphatidylinositol-3,4,5-trisphosphate 3-phosphatase)
- TOR1 (phosphatidylinositol kinase-related protein kinase TOR1)
- TOR2 (phosphatidylinositol kinase-related protein kinase TOR2)
- TOS3 (serine/threonine protein kinase TOS3)
- TUB2 (beta-tubulin)
- UBP5 (putative ubiquitin-specific protease UBP5)
- UBP8 (ubiquitin-specific protease UBP8)
- UTP10 (snoRNA-binding rRNA-processing protein UTP10)
- VPS30 (beclin 1)
- VPS75 (Vps75p)
- YAF9 (YEATS domain-containing protein YAF9)
- YFH1 (ferroxidase)
- YNK1 (nucleoside diphosphate kinase)
